gga-miR-12292-5p
Gallus gallus, miRDB v6.0

Method: targets predicted by MirTarget, scored from 50 to 100; a score above 80 is most likely real

Predicted targets, score 80 to 90 (54):
- ABCB5 (ATP binding cassette subfamily B member 5)
- ARL15 (ADP ribosylation factor like GTPase 15)
- C2H9ORF30 (chromosome 2 open reading frame, human C9orf30)
- CACNA1D (calcium voltage-gated channel subunit alpha1 D)
- CBP6P1B (corneous beta protein family 6 subfamily P member 1B)
- CCNG1 (cyclin G1)
- CCSER1 (coiled-coil serine rich protein 1)
- CDH20 (cadherin 20, type 2)
- CDK8 (cyclin dependent kinase 8)
- CLCN1 (chloride voltage-gated channel 1)
- CLNK (cytokine dependent hematopoietic cell linker)
- CXCL14 (C-X-C motif chemokine ligand 14)
- DNAJB9 (DnaJ heat shock protein family (Hsp40) member B9)
- ESM1 (endothelial cell specific molecule 1)
- FLI1 (Fli-1 proto-oncogene, ETS transcription factor)
- FLRT3 (fibronectin leucine rich transmembrane protein 3)
- GALE (UDP-galactose-4-epimerase)
- GATA2 (GATA binding protein 2)
- GUCY1A2 (guanylate cyclase 1 soluble subunit alpha 2)
- HSPA12A (heat shock protein family A (Hsp70) member 12A)
- IL34 (interleukin 34)
- KCTD21 (potassium channel tetramerization domain containing 21)
- KYAT3 (kynurenine aminotransferase 3)
- LIF (leukemia inhibitory factor)
- LIMA1 (LIM domain and actin binding 1)
- MACO1 (macoilin 1)
- MBP (myelin basic protein)
- MOSPD2 (motile sperm domain containing 2)
- MTR (5-methyltetrahydrofolate-homocysteine methyltransferase)
- MTX3 (metaxin 3)
- NAIF1 (nuclear apoptosis inducing factor 1)
- NUTF2 (nuclear transport factor 2)
- OSGEPL1 (O-sialoglycoprotein endopeptidase like 1)
- PAMR1 (peptidase domain containing associated with muscle regeneration 1)
- PCM1 (pericentriolar material 1)
- PHF21B (PHD finger protein 21B)
- PPP1R12A (protein phosphatase 1 regulatory subunit 12A)
- RAB38 (RAB38, member RAS oncogene family)
- RNF152 (ring finger protein 152)
- RPRD1A (regulation of nuclear pre-mRNA domain containing 1A)
- SF3B4 (splicing factor 3b subunit 4)
- SH3KBP1 (SH3 domain containing kinase binding protein 1)
- SHROOM2 (shroom family member 2)
- SYT14 (synaptotagmin 14)
- SYTL3 (synaptotagmin like 3)
- TBXT (T-box transcription factor T)
- TLL2 (tolloid-like 2)
- TMCC1 (transmembrane and coiled-coil domain family 1)
- TRAF3 (TNF receptor associated factor 3)
- TSC22D2 (TSC22 domain family member 2)
- XKR6 (XK related 6)
- ZBTB5 (zinc finger and BTB domain containing 5)
- ZNF521 (zinc finger protein 521)
- ZNF608 (zinc finger protein 608)

Predicted targets, score 90 to 100 (16):
CBP6C1 CEP128 DSCR3 ESYT2 FBXL13 GATSL2 ITM2A KCNT2 KLF7 LGALSL PANK1 RPE65 RPS6KA3 SLC1A7 SLC6A6 SNAPC1

Transcript models since retired from RefSeq, score 80 or more (75):
- XM_004935338
- XM_004936633
- XM_004936634
- XM_004938325
- XM_004939804
- XM_004949695
- XM_015273238
- XM_015273242
- XM_015275766
- XM_015277068
- XM_015277069
- XM_015277314
- XM_015277315
- XM_015277316
- XM_015277566
- XM_015277567
- XM_015277828
- XM_015278116
- XM_015280204
- XM_015281244
- XM_015281859
- XM_015283193
- XM_015283194
- XM_015283209
- XM_015283792
- XM_015283854
- XM_015283857
- XM_015283860
- XM_015283887
- XM_015283889
- XM_015284110
- XM_015284111
- XM_015284113
- XM_015285404
- XM_015287818
- XM_015287823
- XM_015290647
- XM_015290649
- XM_015290656
- XM_015290657
- XM_015290967
- XM_015292975
- XM_015292976
- XM_015292977
- XM_015292978
- XM_015292979
- XM_015292980
- XM_015292981
- XM_015292982
- XM_015292983
- XM_015292984
- XM_015292985
- XM_015292986
- XM_015292988
- XM_015292989
- XM_015292990
- XM_015292991
- XM_015292992
- XM_015292993
- XM_015292994
- XM_015292997
- XM_015292999
- XM_015293000
- XM_015293002
- XM_015293005
- XM_015293052
- XM_015293053
- XM_015293054
- XM_015293077
- XM_015293079
- XM_015293090
- XM_015293097
- XM_015296510
- XM_015301454
- XM_425293
